Organism: Homo sapiens
Source: DisGeNET, all sources
Class: Acquired Abnormality

Score 0.3 or more (1):
CTC1

Score below 0.1, mostly text-mined (6):
- P4HB (prolyl 4-hydroxylase subunit beta)
- DHX16 (DEAH-box helicase 16)
- DDX21 (DExD-box helicase 21)
- DDX46 (DEAD-box helicase 46)
- DDX19A (DEAD-box helicase 19A)
- MIR3677 (microRNA 3677)

Disease: Gastric Antral Vascular Ectasia
UMLS: C0267211
